JUND (JunD proto-oncogene, AP-1 transcription factor subunit) (part 2 of 9)
Homo sapiens, UniBind robust binding sites

Method: ChIP-seq peaks with a well-placed motif match, within 1000 bases of a transcription start site; from most of the collection's experiments

Genes with a site, most supported first, continued:
ENSG00000260219, SEPTIN1, ENSG00000260899, TMEM265, ZNF668, AC026471.4, ARMC5, AC026471.1, MYLK3, SIAH1, N4BP1, ENSG00000289119, LOC107984901, AC092140.1, ENSG00000288753, KIFC3, CFAP20, ENSG00000260927, CES2, MATCAP1, CTCF, LOC100505942, DDX19B, ZNF23, ENSG00000247324,
PSMD7, PSMD7-DT, CMIP, AC092142.2, AC092127.1, MAP1LC3B, AC126696.1, AC010538.1, MNT, ENO3, ZNF232-AS1, BACC1, ASGR1, ELP5, CTDNEP1, WRAP53, ENSG00000288748, ENSG00000288929, AC135178.4, TTC19, ZSWIM7, ENSG00000277108, B9D1, SPAG5, ENSG00000227543,
TRAF4, AC104564.4, ENSG00000263370, PSMD11, CWC25, MIR4727, RPL23, SNORA21, ORMDL3, LRRC3C, AC090844.2, CASC3, KRTAP2-4, ATP6V0A1, HSD17B1-AS1, VAT1, NBR1, DUSP3, LSM12, TMUB2, ASB16-AS1, AC015936.2, AC068234.3, AC018521.3, NFE2L1-DT,
CALCOCO2, ATP5MC1, FAM117A, KAT7, ABCC3, SPAG9, AC015912.1, TSPOAP1-AS1, DHX40, SNORD104, SNHG25, SNORA50C, ENSG00000281311, NOL11, KPNA2, GPRC5C, SRP68, SPHK1, SOCS3, SOCS3-DT, METRNL, EMILIN2, ENSG00000289061, AP005329.3, ENSG00000263682,
AFG3L2, RNF138, ENSG00000265008, GAREM1, LOC112268208, DTNA, ACAA2, SCARNA17, ENSG00000252139, TXNL1, ATP8B1-AS1, PALM, REXO1, RNU6-993P, MFSD12, AC005786.2, CHAF1A, LRRC8E, ZNF121, ZNF561, ZNF561-AS1, MRPL4, CNN1, ZNF433-AS1, AC011446.3,
EPS15L1, CCDC124, AC005759.1, JUND, MIR3188, ENSG00000259242, AC010504.1, SCN1B, LINC01531, ENSG00000267142, ENSG00000267375, GMFG, AC011445.2, ENSG00000288919, RAB4B, ENSG00000171570, TMEM91, CIC, SMG9, PVR, RELB, PPFIA3, C19orf73, KCNC3, GARIN5A,
EMC10, KLK6, CACNG7, RDH13, EPS8L1, AC020922.4, NAT14, ZNF8-ERVK3-1, ZNF8-DT, ZNF8, RPL23AP79, AC012506.2, ZNF512, ENSG00000259080, BABAM2, RBKS, LOC100505774, TRMT61B, LINC02613, LINC01913, ENSG00000273106, ENSG00000285542, RHOQ, ATP6V1E2, SPTBN1,
ENSG00000288932, ANTXR1, NAGK, AC007881.3, EXOC6B, MTHFD2, DOK1, LOXL3, POLR1A, PTCD3, FAHD2A, ACTR1B, LOC124900516, AC092675.1, TSGA10, RANBP2, POLR1B, ENSG00000231747, SLC35F5, RNU4ATAC, ENSG00000265451, SFT2D3, UPP2, AC019197.1, CHN1,
ENSG00000234663, ITPRID2, STRADB, MIR7845, KANSL1L, AC006994.2, ABCA12, FN1, ENSG00000230695, TNS1, CFAP65-AS1, SCG2, SP100, ENSG00000235013, GIGYF2, MAB21L4, AL359916.1, AL133396.2, GPCPD1, FLRT3, SNORD17, XRN2, AL117332.1, LINC01431, ZNF337,
ENSG00000226465, ENSG00000231034, EPB41L1, RAB5IF, SPATA2, CEBPB, ENSG00000290226, MYT1, MAP3K7CL, KRTAP21-3, CBR3-AS1, DSCR9, AP001053.1, RRP1, ENSG00000288885, ENSG00000289564, LOC124900476, LRRC75B, HPS4, SRRD, DEPDC5, RTCB, CBY1, FAM227A, ENSG00000261202,
ST13, XPNPEP3, TOB2, ENSG00000289841, PHF5A, SNU13, SCUBE1-AS1, ENSG00000279642, RTL6, PIM3, ENSG00000273272, BHLHE40, THUMPD3, AC026191.1, EMC3, ENSG00000291224, RNU6-454P, OXSM, CMC1, LOC105377035, EIF1B, ENTPD3-AS1, TRAK1, ZBTB47, TCAIM,
AC104187.1, ARIH2, ARIH2OS, IMPDH2, AC137630.3, MON1A, RASSF1, RASSF1-AS1, DCAF1, PARP3, RRP9, TWF2-DT, DCP1A, FOXP1, CADM2, LINC00973, PCNP, IFT57, TMEM39A, MYLK, SLC41A3, AC112482.2, SEC61A1, ESYT3, SLC25A36,
RNF7, ENSG00000279320, TM4SF4, EEF1A1P45, GPR87, DHX36, LINC02029, SKIL, RPL22L1, ENSG00000287899, ABCF3, MAP3K13, EEF1A1P23, OPA1, RNF168, ZNF721, ATP5ME, MYL5, SLC49A3, TMEM175, GAK, UVSSA, STX18, STX18-AS1, LAP3,
SMIM20, LOC124900179, SLC30A9, LOC124900886, LNX1, SRP72, ENSG00000289393, SLC4A4, PRKG2-AS1, RPL31P24, PPM1K, PPM1K-DT, FAM13A, METAP1, PPA2, GSTCD, RPL34, RPL34-DT, ZGRF1, LARP7, USP53, ENSG00000178636, CCNA2, PLK4, ELF2,
ENSG00000288785, RAB33B, RAB33B-AS1, NOAZFP, AC097658.3, SLC10A7, ENSG00000288998, GATB, FBXW7, MIR4453HG, MIR4453, RAPGEF2, RNY4P17, ENSG00000251445, NEK1, ACSL1, LRP2BP, UFSP2, CFAP96, PDLIM3, AC122719.3, LINC02236, NADK2, NIPBL, NIPBL-DT,
TTC33, TMEM267, AC114956.3, IL31RA, LOC124900212, HOMER1, ELL2, AC104123.1, DMXL1, ENSG00000249494, LMNB1, MARCHF3, ENSG00000270177, PITX1-AS1, HSPA9, PAIP2, UBE2D2, PURA, LOC124900193, LARS1, DCTN4, IL12B, GRK6, NHP2, ENSG00000289726,
ENSG00000271361, ENSG00000288612, TFAP2A, GMNN, H4C1, H4C2, H3C2, ENSG00000291336, H2BC4, H2BC8, H2AC8, ENSG00000224157, POLR1H, POLR1HASP, ENSG00000278773, TRIM39, HCG18, GNL1, PRR3, HCG20, ILRUN-AS1, BTBD9, TOMM6, BICRAL, PTK7,
ENSG00000220614, CD2AP, ENSG00000270761, ADGRF4, LOC128092246, ME1, AKIRIN2, BACH2, ENSG00000260271, CDK19, REV3L, TRAF3IP2-AS1, FYN, LINC02534, FAM184A, ENSG00000218180, LINC01013, LINC03002, BCLAF1, IFNGR1, AIG1, LTV1, ENSG00000288551, ENSG00000289045, PPIL4,
RAET1E, ENSG00000216621, ULBP2, PLEKHG1, ESR1, CNKSR3, LOC101928868, DYNLT1, COX19, ACTB, MACC1, GIRGL, ITGB8, IL6, LINC02981, MTURN, LOC105375216, RP9, SEPTIN7, SEPTIN7-DT, OGDH, SNHG15, VOPP1, ASL, ENSG00000289177,
GTF2IRD1P1, ELN-AS1, CLDN12, ENSG00000273299, GNGT1, RNU6-532P, ZSCAN21, TRAPPC14, AC004917.1, DOCK4, ZNF277, FAM3C, POT1, GCC1, SND1, ENSG00000240790, HILPDA, HILPDA-AS1, ENSG00000273184, KLHDC10, TMEM140, ENSG00000289600, PTN, TRBV30, ENSG00000289938,
ZNF767P, XRCC2, DEFB135, VPS37A, CNOT7, AP006248.6, INTS10, SLC39A14, PDLIM2, AC107373.3, DCTN6, DCTN6-DT, GTF2E2, ADAM9, TM2D2, ENSG00000289514, AP3M2, POLB, SLC20A2, CHRNA6, ENSG00000233858, ZBTB10, CHMP4C, RIPK2, LAPTM4B,
OSR2, AC016877.3, ANKRD46, SLEAR, AP001330.1, RRM2B, ENSG00000246263, ENSG00000253320, CTHRC1, UTP23, MED30, MAL2, SNTB1, LOC101927588, NDUFB9, TATDN1, LOC124902026, LOC124900268, ENSG00000289405, PTK2, MROH1, ZNF34, ZNF250, CDC37L1, CDC37L1-DT,
GLDC, PHF24, VCP, AL133410.2, TMEM8B, HINT2, RNF38, SHC3, IPPK, BICD2, AL807757.2, AL359710.1, ELP1, ABITRAM, PRPF4, CDC26, AL161731.1, RALGDS, EXD3, NOXA1, PPP2R3B, AL732314.6, EIF1AX, EIF2S3, KDM6A,
UXT, UXT-AS1, GRIPAP1, KDM5C, PFKFB1, RLIM, SRPX2, ENSG00000289870, STEEP1, UBE2A, LINC02243, PLEKHN1, SSU72, SSU72-AS1, PEX10, H6PD, CTNNBIP1, SLC66A1, AKR7A2, LUZP1, ENSG00000289014, DHDDS, PTAFR, EPB41, AL357500.1,
LAPTM5, RN7SL371P, ENSG00000215900, ENSG00000229167, TINAGL1, EIF3I, TMEM234, ZNF362, ZMYM6, ZMYM1, ENSG00000271741, SFPQ, NCDN, KIAA0319L, THRAP3, RRAGC, RRAGC-DT, GJA9, ENSG00000274944, RLF, C1orf50, ENSG00000283580, ERI3, RNF11, EPS15,
MAGOH, MAGOH-DT, AC093424.1, FGGY, LRRC40, SRSF11, ANKRD13C, ANKRD13C-DT, ZRANB2-DT, DNAJB4, ADGRL2, DIPK1A, ENSG00000289544, MIR760, SLC44A3-AS1, VAV3, ATXN7L2, RBM15-AS1, LINC02884, ST7L, CAPZA1, CSDE1, LOC105378933, AL139420.2, PDZK1,
ENSG00000287978, CHD1L, H2BC21, H2AC20, BOLA1, H2AC21, OTUD7B, PLEKHO1, ENSG00000203804, ENSG00000289457, ARNT, PRUNE1, MINDY1, PIP5K1A, ILF2, NUP210L, TPM3, LOC124904686, AIM2, DCAF8-DT, KLHDC9, NR1I3, ATF6, ATF6-DT, DDR2,
LOC127814295, UCK2, AL139142.1, RNU6-307P, CACYBP, LOC105371622, RASAL2-AS1, ENSG00000289432, AL390718.1, IER5, ENSG00000289589, ENSG00000228918, RGL1, TSEN15, ENSG00000273004, PPP1R12B, MGAT4EP, ENSG00000224671, TMCC2, ELK4, NUCKS1, RAB29, AC119673.1, DYRK3, DYRK3-AS1,
YOD1, CD34, DTL, INTS7, EPRS1, DUSP10, MIA3, LBR, C1orf35, MRPL55, GUK1, RN7SKP276, ENSG00000286263, LNCATV, LGALS8, EXO1, ENSG00000288723, ZBTB18, ENSG00000289055, ENSG00000229672, MANCR, TASOR2, PHYH, FAM107B, ACBD5,
ENSG00000232624, AL590068.1, ENSG00000234811, RNU6ATAC11P, HNRNPF, PHYHIPL, NRBF2, SRGN, HK1, UNC5B-AS1, SLC29A3, DNAJB12, ENSG00000231471, SAMD8, LINC00857, AL603756.1, RNU1-19P, SHLD2, PTEN, STAMBPL1, IFIT2, IDE, ARHGAP19, ARHGAP19-SLIT1, FRAT2,
ENSG00000225850, RRP12, CHUK, ENSG00000227492, BLOC1S2, POLL, DPCD, BORCS7, ENSG00000270316, AL358790.1, RPS15AP29, GSTO1, ADD3-AS1, SPMIP5, HSPA12A-AS1, EIF3A, ENSG00000289126, LINC02930, PLEKHA1, ENSG00000289568, IFITM3, AC136475.5, RPLP2, RHOG, AC113331.1,
COX6CP5, WEE1, LOC101928008, ENSG00000255400, ENSG00000254670, SOX6, LDHA, UEVLD, SPTY2D1, DCDC1, TCP11L1, IFTAP, RAG2, ENSG00000289990, AC090559.2, DTX4, PRPF19, DDB1, RPS6KA4, ATG2A, ARL2, ARL2-SNX15, SYVN1, KAT5, BRMS1,
CCS, CCDC87, RBM4B, MIR6860, TMEM134, NDUFV1, ENSG00000289908, KMT5B, RELT, PAAF1, CLNS1A, ANKRD42, CCDC90B, ENSG00000255234, CEP295, TAF1D, ENSG00000245552, FAM76B, BIRC3, MMP13, C11orf52, DIXDC1, ZW10, NNMT, SIDT2,
DPAGT1, AP001970.1, FOXRED1, FLI1, ENSG00000256540, NINJ2, MIR3649, ITFG2-AS1, AC005865.2, ENSG00000291189, COPS7A, AC125494.3, ENSG00000288814, LAG3, USP5, C1RL, C1RL-AS1, RPS20P29, LINC02366, RPL37AP9, PIK3C2G, AEBP2, STK38L, SINHCAF, FLJ13224,
AMN1, AMN1-AS1, ENSG00000274293, SCAF11, ENSG00000289046, RND1, WNT1, AQP5-AS1, RACGAP1, NR4A1, MYG1, PCBP2, TARBP2, AC023509.3, ENSG00000289154, RPS26, PTGES3, R3HDM2-DT, MIRLET7IHG, AC048341.2, ENSG00000225422, CPSF6, ENSG00000257818, CCT2, MIR3913-1,
CNOT2, LGR5, ATP2B1, NUP37, PARPBP, PMCH, ENSG00000281344, TCP11L2, ISCU, CORO1C, ALKBH2, AC009731.1, GCN1, PXN, P2RX4, ANAPC5, MLXIP, ENSG00000257097, GTF2H3, EIF2B1, TMEM132B, ENSG00000279283, TPTE2-AS1, IFT88, LOC105370103,
RNF6, SLC46A3, UBL3, HSPH1, N4BP2L1, SMIM2-AS1, TSC22D1, NUFIP1, GPALPP1, LCP1, LINC01198, MED4, FNDC3A, PHF11, ENSG00000276089, DHRS12, ENSG00000231856, UCHL3, ENSG00000261553, SPRY2, IPO5, ENSG00000289594, AL442128.2, MCF2L, AL356740.3,
TOX4, RAB2B, TRAV8-4, SYF2P1, PPP2R3C, KLHDC2, SOS2, SAV1, ENSG00000289866, ENSG00000258711, GCH1, JKAMP, EIF2S1, PIGH, RDH11, ENSG00000289626, EXD2, COX16, LINC02274, BBOF1, ZC2HC1C, TMED10, AL691403.2, AF111167.1, TTLL5,
ERG28, LYSET, MOAP1, ENSG00000259066, OTUB2, SERPINA6, BDKRB2, ENSG00000258691, ENSG00000258793, PAPOLA, ENSG00000260806, CCDC85C, RNU1-47P, ENSG00000258982, YY1, SNORD114-21, SIVA1, IGHV4-80, ACTC1, GJD2-DT, AC013356.3, ENSG00000251161, CHAC1, INO80, MIR7973-1,
MIR7973-2, ENSG00000280362, CCPG1, PIERCE2, POLR2M, MIR422A, C15orf61, IQCH-AS1, HEXA, HEXA-AS1, ENSG00000260729, ADPGK, LOC124903523, STRA6, ARID3B, SNUPN, ENSG00000260235, CIMAP1C, ENSG00000187812, ENSG00000291009, HMG20A, RCCD1, ENSG00000258384, AC015660.5, AL023881.1,
RAB11FIP3, MAPK8IP3, TBL3, ENSG00000277602, E4F1, PDPK1, PRSS22, AC003965.2, AC004233.1, AC004233.2, TRAP1, TRIDDENT, ENSG00000288935, GLYR1, GRIN2A, RSL1D1, ENSG00000263307, SNX29, NPIPB2, VWA3A, LOC105371129, AC008870.1, PLK1, RBBP6, ASPHD1,
ZNF771, SEPHS2, SETD1A, AC135048.3, STX4, PRSS36, GPT2, ABCC11, LOC102723323, SLC38A7, NUTF2, CENPT, DUS2, DDX28, AC020978.6, ENSG00000279621, SLC7A6, ZNF19, LINC01227, CMC2, CENPN, ENSG00000286221, C16orf46, ENSG00000245059, HSD17B2,
MIR5093, CTU2, PITPNA, MIR212, MIR132, CLUH, AC005696.1, RAP1GAP2-AS1, EMC6, TAX1BP3, PFN1, ZNF232, DVL2, PER1, KRABD2, MYH10, MIR1288, SNHG29, MAPK7, ALDH3A2, AC015726.1, VTN, SUPT6H, SDF2, MYO18A,
EVI2B, SOCS7, PNMT, HCRT, PSME3, PYY, NAGS, PLCD3, ACBD4, WNT3, ABI3, GNGT2, ENSG00000250282, H1-9P, HLF, AKAP1-DT, ENSG00000286732, SRSF1, ENSG00000266086, ENSG00000285897, LOC124904154, CLTC, AC091271.1, USP32, PPM1D,
AC005972.3, RGS9, AC006947.1, PSMD12, FDXR, SMIM5, ITGB4, TRIM47, JMJD6, METTL23, TIMP2, CBX8, TSPAN10, MIR6787, TYMS, ENSG00000176912, AP001178.1, SMCHD1, CBX3P2, MPPE1, SPIRE1, LDLRAD4, RBBP8, AC090912.1, MIR4741,
NPC1, LAMA3, MAPRE2, ENSG00000280365, EPG5, SKOR2, C18orf32, AC100778.3, MIR1539, VPS4B, SERPINB7, LINC01909, LINC01910, ZNF516-DT, AC027575.2, SLC66A2, SHC2, MISP, ARID3A, GPX4, CIRBP, FAM174C, LONP1, CATSPERD, NDUFA11,
ENSG00000267740, ELAVL1, ENSG00000289255, ENSG00000167774, RPS28, NDUFA7, ZNF266, ENSG00000287275, ENSG00000167807, FDX2, CDC37, MIR1181, ENSG00000286098, IER2, ADGRL1-AS1, HACL2, ENSG00000279172, MAST3, RAB3A, UBA52, TMEM59L, COPE, DDX49, TSSK6, NDUFA13,
ENSG00000258674, AC092329.4, RHPN2, ZNF181, AC020910.5, GRAMD1A, ENSG00000269303, WDR62, THAP8, PPP1R14A, C19orf33, PSMD8, SERTAD3, ZNF180, APOC1, NKPD1, RSPH6A, LOC105372424, KPTN, ENSG00000268061, SPHK2, PRMT1, MBOAT7, TSEN34, LENG8,
LENG8-AS1, ENSG00000267265, PPP1R12C, AC010327.8, SSC5D, EPN1, ZSCAN5A, ZSCAN5A-AS1, TRIM28, RN7SL525P, CHMP2A, SH3YL1, TMEM18, TRAPPC12, ID2-AS1, RNA5SP85, DDX1, AC023137.1, ATAD2B, UBXN2A, DTNB, ZNF513, IFT172, FNDC4, GCKR,
LOC105374378, NDUFAF7, CEBPZ, PRKCE, TTC7A, MCFD2, MSH2, FBXO11, LOC100506235, PPP1R21, ENSG00000272663, AC008280.3, CCDC88A, PUS10, PEX13, CCT4, SLC1A4, LOC105374780, NFU1, TIMCC, AC022201.2, DYSF, STAMBP, RETSAT, ELMOD3,
GGCX, VAMP8, LIPT1, ENSG00000273155, AC092168.2, IWS1, HNMT, ENSG00000229143, KIF5C, TNFAIP6, BAZ2B, ENSG00000254552, KLHL41, PHOSPHO2, CFAP210, ENSG00000213160, MYO3B, CHROMR, ZC3H15, HSPD1, BZW1, METTL21A, CCNYL1, LOC105373854, AC072062.1,
LINC00607, MIR375, TUBA4A, DNPEP, RHBDD1, ENSG00000290086, SCYGR2, HDAC4, HDAC4-AS1, NRSN2-AS1, TRIB3, SMOX, PCNA, AL161938.1, LOC284788, BCL2L1, CBFA2T2, XPOTP1, MAP1LC3A, TP53INP2, GSS, SPAG4, MANBAL, SRC, ENSG00000235408,
SRSF6, ENSG00000288000, LOC100131496, RNF114, RTF2, ENSG00000130703, ENSG00000275437, MIR99AHG, AP001442.1, USP16, AF129075.2, GRIK1-AS3, ENSG00000238220, ATP5PO, DYRK1A, HMGN1, NDUFV3, SUMO3, ITGB2, ENSG00000288842, XKR3, BCL2L13, AC004471.1, UFD1, CDC45,
TXNRD2, DGCR8, SERPIND1, MIF, RN7SL757P, TBC1D10A, ENSG00000249590, SLC35E4, INPP5J, ENSG00000236054, TOM1, AL008635.1, GGA1, GCAT, LOC124905119, SMDT1, POLDIP3, Z93241.1, RNU12, KIAA0930, LOC124905143, LMF2, NCAPH2, IL5RA, ARL8B,
EDEM1, AC026202.3, SRGAP3-AS2, CIDEC, FANCD2, ENSG00000291078, GHRLOS, ENSG00000276678, GHRL, LOC102723663, PPARG, TBC1D5, NKIRAS1, AZI2, ZCWPW2, ENSG00000283563, CLASP2, EXOG, RPSA, SS18L2, KIAA1143, KIF15, ENSG00000232455, AC099782.2, SMARCC1,
RPS27P30, SLC26A6, DALRD3, NDUFAF3, RHOA, TCTA, ENSG00000290318, STAB1, ENSG00000279144, ENSG00000174840, AC092418.2, SCAANT1, PRICKLE2-AS3, ADAMTS9-AS2, MAGI1, SLC25A26, ARL6IP5, FRMD4B, MITF, QTRT2, CCDC191, LINC00901, ENSG00000274732, LOC105374088, TPRA1,
ABTB1, RPN1, ENSG00000288700, AC096992.2, AC117383.1, MBNL1, TIPARP, LINC00881, ENSG00000289409, IFT80, SMC4, MYNN, SEC62, FHL1P1, PHC3, KCNMB3, PSMD2, ENSG00000288576, DNAJB11, TBCCD1, LPP, LSG1, PPP1R2, TNK2, ENSG00000224614,
LINC00885, ENSG00000289219, PIGG, NSD2, FAM193A, TMEM128, ENSG00000289032, RNA5SP152, PACRGL, RFC1, RBM47, CORIN-AS1, AASDH, ENSG00000269921, YTHDC1, AC009570.1, G3BP2, HNRNPDL, CDS1, AFF1, PDLIM5, SLC9B1, SLC9B2, CENPE, LOC105377366,
GTF2IP12, ENSG00000291203, LARP1B, JADE1, MGST2, SCOC, C4orf51, PLRG1, RXFP1, AGA, ICE1, ICE1-DT, MYO10, AC034223.1, ENSG00000248587, OSMR, ENSG00000249740, PRKAA1, ENSG00000288911, ENSG00000188850, ENSG00000249069, CENPH, ENSG00000280187, AC093278.2, ANKRA2,
UTP15, F2RL2, ZBED3, ZBED3-AS1, PDE8B, ENSG00000249372, SCAMP1, ST13P12, CCNH, ENSG00000285190, ARB2A, ARB2A-DT, MCTP1, GLRX, FAM174A, FAM174A-DT, ENSG00000272523, ENSG00000289260, FER, HSD17B4, CEP120, CSNK1G3, ENSG00000288766, LMNB1-DT, LINC02863,
IL4, SHROOM1, HNRNPA0, ENSG00000287067, AC106791.2, SPATA24, RNU5B-4P, EIF4EBP3, ENSG00000288892, DIAPH1, ARAP3, RBM27, RBM27-POU4F3, ENSG00000288615, STC2, TRIM52, ENSG00000248275, AL158817.1, HIVEP1, JARID2, JARID2-AS1, STMND1, ENSG00000272269, NUP153, ENSG00000289981,
CMAHP, H3C1, H2BC5, ENSG00000289117, H4C4, H2BC12, H2AC12, MIR3143, AL121944.1, IER3, ENSG00000288587, NFKBIL1, ATP6V1G2, ATP6V1G2-DDX39B, ABHD16A, HSPA1B, ENSG00000289829, PRRT1, PPT2, PPT2-EGFL8, LOC100507547, ENSG00000285085, MIR219A1, RING1, ENSG00000288751,
BLTP3A, ANKS1A, FKBP5, TJAP1, MRPS18A, CDC5L, RCAN2, KILH, PRIM2, ENSG00000289911, SLC17A5, SYNCRIP, PNRC1, MDN1, FYN-DT, ENSG00000236347, CEP85L, PTPRK, ENSG00000289190, TMEM200A, LOC124901408, ENSG00000276680, SF3B5, STX11, EPM2A,
AL023806.1, ULBP1, MTHFD1L, ENSG00000287656, AL445307.1, Z97205.1, ENSG00000223485, THBS2, PHF10, AL354892.1, AL354892.2, ZFAND2A, ZFAND2A-DT, AP5Z1, FSCN1, TMEM106B, SNORA63, IL6-AS1, KLHL7, ENSG00000230658, GPNMB, TAX1BP1, TAX1BP1-AS1, MIR6838, H2AZ2,
FASTKD4, LANCL2, LINC00174, LINC03011, ENSG00000289059, DMTF1, DMTF1-AS1, CYP51A1, CYP51A1-AS1, RBM48, BET1, ZNF394, MOSPD3, AC005086.2, NAMPT-AS1, AC005050.3, DLD, FOXP2, MET, RNA5SP241, TRIM24, ZC3HAV1, ENSG00000270729, ATG9B, SLC4A2,
ABCF2, ABCF2-H2BK1, RHEB, INSIG1, INSIG1-DT, LOC105379224, XKR6, FGL1, ENSG00000248235, C8orf58, AC105046.2, CHMP7, ENTPD4, ENSG00000253390, BNIP3L, SDAD1P1, STMN4, CCDC25, RBPMS, RBPMS-AS1, GSR, GINS4, THAP1, ENSG00000286837, ENSG00000253330,
RNU6ATAC32P, TGS1, TMEM68, ENSG00000245910, RPL7, STAU2, DSTNP3, ENSG00000254182, PIP4P2, GEM, UQCRB, UQCRB-AS1, ENSG00000202360, ENSG00000248050, HAS2-AS1, AC037486.1, DENND3, MIR4664, SACK1H, IQANK1, RPL8, MIR6850, KANK1-AS1, RFX3, ENSG00000232104,
ENSG00000288963, PLPP6, BRD10, MIR4665, LOC100130801, TTC39B, TUBB8P1, CAAP1, IFT74, PLAA, DNAI1, FAM219A, DCTN3, DNAJB5-DT, DNAJB5, PIGO, PIGO-AS1, CCDC107, RMRP, ENSG00000288571, ZFAND5, ENSG00000288865, ANXA1, NAA35, AL161447.2,
CTSL, TGFBR1, DNAJC25, DNAJC25-GNG10, LRRC37A5P, FKBP15, SLC31A1, HDHD3, DELEC1, ENSG00000226604, PSMD5, RBM18, MRRF, ARPC5L, ENSG00000289285, RABEPK, TTC16, PTRH1, SH2D3C, NAIF1, ZER1, NUP214, BARHL1, GFI1B, UBAC1,
CARD9, ENSG00000289701, PHPT1, ENSG00000288873, ENTPD2, CRLF2, ZNF674-AS1, ZNF674, CDK16, USP11, SYN1, ZNF182, SPACA5, OTUD5, RNU6-722P, ENSG00000288908, ENSG00000289245, MAGIX, PLP2, PRICKLE3, HUWE1, JPX, ENSG00000274430, ENSG00000276784, MAGT1,
ZNF711, SATL1, ARMCX3, MORF4L2, ENSG00000231154, CUL4B, PABIR3, IDS, CD99L2, ABCD1, ENSG00000232725, VAMP7, EIF1AY, TTTY10, AGRN, LINC01770, MIB2, AL691432.2, GNB1-DT, ENSG00000233542, GPR153, THAP3, ENSG00000238290, EIF2S3P1, SLC45A1,
PEX14, TMEM51, TMEM51-AS1, BX284668.6, ENSG00000290122, SDHB, MICOS10, ENSG00000158747, AL139254.3, MUL1, ALPL, HNRNPR, AL590609.3, PNRC2, PAFAH2, SH3BGRL3, ARID1A, ENSG00000290006, SLC9A1, DNAJC8, SESN2, SNRNP40, ZCCHC17, ENSG00000284543, IQCC,
ENSG00000224066, AC114489.1, PSMB2, MNMIP1, ZC3H12A, LITATS1, GNL2, AL513220.1, INPP5B, UTP11, AKIRIN1, LOC130932201, TMCO2, ENSG00000272145, CTPS1, TMEM53, ARMH1, SNORD46, SNORD38A, PLK3, RNU5E-6P, MUTYH, PRDX1, GPBP1L1, CDKN2C,
OSBPL9, ORC1, PRPF38A, TTC4, AL603840.1, LINC01767, TACSTD2, ITGB3BP, EFCAB7, SERBP1, AC103591.3, PTGFR, AC092807.3, CCN1, ZNF326, ENSG00000228175, CDC7, GCLM, ABCD3, AC118469.2, ALG14, ENSG00000225938, PRPF38B, ENSG00000290126, CLCC1,
GNAT2, WDR77, ATP5PB, AL591742.2, SIKE1, PHGDH, HJV, BCL9, RNVU1-2, MIR6077, C1orf54, ADAMTSL4, AL590133.1, MLLT11, PSMB4, CREB3L4, AL358472.3, ATP8B2, PMVK, AL451085.1, FLAD1, LENEP, THBS3-AS1, MIR92B, RIT1,
BGLAP, NTRK1, ETV3, LINC01133, CD84, ITLN1, B4GALT3, SDHC, SLC19A2, Z99572.1, ENSG00000288139, NTMT2, PRRC2C, C1orf105, Z97198.1, DARS2, CENPL, RABGAP1L-DT, ENSG00000120341, C1orf220, TOR1AIP1, AL353708.3, QSOX1, ENSG00000232212, DENND1B,
ENSG00000229747, CAMSAP2, INAVA, TNNT2, TIMM17A, ADIPOR1, TMEM183A, BTG2-DT, BTG2, SNRPE, MDM4, RASSF5, NTRAS, RRP15, LYPLAL1, BPNT1, CAPN8, FBXO28, DEGS1, CNIH4, ENAH, ENSG00000289602, CDC42BPA, ARF1, LINC02815,
TTC13, AL732292.2, GNG4, LGALS8-AS1, AKT3, RN7SL148P, ENSG00000225401, DESI2, BX323046.2, COX20, ZNF672, AL355303.1, PFKFB3, PFKFB3-AS1, LINC00707, ENSG00000285988, UPF2, CDNF, HSPA14, MSANTD7, NSUN6, MLLT10, DNAJC1, ENSG00000279819, MSRB2,
ENSG00000286924, OTUD1, AL512603.2, ENSG00000228667, AL160291.1, ENSG00000288874, RN7SL241P, ZEB1, ZEB1-AS1, ENSG00000286694, MIR3611, ENSG00000230555, CEP164P1, ENSG00000233805, CISD1, FAM13C, RHOBTB1, ADO, SLC25A16, SUPV3L1, TACR2, EIF4EBP2, ASCC1, ANAPC16, DDIT4,
ECD, FAM149B1, DUSP13B, SFTPA2, PRXL2A, GRID1-AS2, ENSG00000270874, PCGF5, TNKS2, TNKS2-DT, CPEB3, CEP55, NOC3L, SORBS1, FRAT1, SLF2, AL138762.1, LZTS2, LDB1, NOLC1, SUFU, STN1, MXI1, SHOC2, BBIP1,
CASP7, ABLIM1, ENSG00000228169, RNU6-728P, JAKMIP3, RNH1, AP006621.4, TOLLIP, DUSP8, KRTAP5-AS1, AC090587.2, ARFIP2, TIMM10B, ENSG00000283977, TPP1, TMEM41B, MICAL2, BTBD10, C11orf58, TMEM86A, HTATIP2, ANO3, LIN7C, BDNF-AS, PDHX,
APIP, ENSG00000255443, MIR3973, HSD17B12, ACCSL, AC010768.2, SLC35C1, ENSG00000255007, MDK, PACSIN3, MADD, SPI1, FNBP4, CLP1, ENSG00000289621, SYT7, DAGLA, BEST1, LINC02733, SLC22A10, LGALS12, SLC22A11, ENSG00000290061, PCNX3, TOP6BL,
CDK2AP2, ENSG00000289343, NDUFV1-DT, CHKA, ENSG00000255236, PPP6R3, IGHMBP2, MRPL21, NUMA1, LRRC51, LRTOMT, LAMTOR1, ANAPC15, RAB6A, COA4, UVRAG, INTS4, PRCP, DDIAS, PICALM, CTSC, ENSG00000278953, BUD13, APOA5, AP000757.2,
IL10RA, MPZL2, ENSG00000280032, KMT2A, DDX6, BCL9L, SCN3B, ENSG00000229386, ENSG00000290695, MSANTD2, MSANTD2-AS1, STT3A, ENSG00000149557, CHEK1, ENSG00000288907, ENSG00000289223, APLP2, SNX19, WNK1, RAD52, ITFG2, ENSG00000258325, TIGAR, ZNF384, ENSG00000289303,
PIANP, CDCA3, ENSG00000111671, RPL13P5, ATN1, C1S, FOXJ2, CLEC2B, SMIM10L1, AC134349.1, AC007655.1, PYROXD1, ETNK1, ETNK1-DT, BCAT1, ENSG00000255921, SSPN-AS1, ENSG00000290042, PPFIBP1, ENSG00000255951, CCDC91, AC022364.1, ETFBKMT, ENSG00000252204, YARS2,
AC087588.3, RPL7AP74, PPHLN1, SLC38A1, AC074029.3, RHEBL1, TUBA1B, ENSG00000258017, SMARCD1, ATF1, ATG101, ENSG00000257649, SP1, ATP5MC2, ZC3H10, ENSG00000274823, ARHGAP9, MON2, LEMD3, LOC124902953, LINC02454, LOC105369187, RPSAP52, CAND1, ENSG00000251301,
YEATS4, MIR3913-2, PRANCR, ATXN7L3B, AC025257.1, DUSP6, AC010201.1, ATP2B1-AS1, WASHC3, UQCC6, C12orf75-AS1, RIC8B, ENSG00000257545, PWP1, SVOP, ENSG00000279630, AC007637.1, GPN3, FAM216A, TRAFD1, HSPB8, TRIAP1, GATC, DYNLL1, AC069209.1,
AC069209.2, RHOF, LINC01089, HPD, RSRC2, NCOR2, RNU6-927P, ENSG00000279650, XPO4, LATS2, TNFRSF19, C1QTNF9, MTIF3, AL136439.1, AL353648.1, USPL1, SPART-AS1, AL157369.1, SUCLA2, NUDT15, DLEU2, RNASEH2B, ENSG00000233672, INTS6, INTS6-AS1,
WDFY2, ENSG00000225579, ITGBL1, EFNB2, AL445649.1, OSGEP, APEX1, PNP, METTL3, ENSG00000259003, ENSG00000259054, LRP10, RBM23, ENSG00000237054, PSMB5, RNF212B, TM9SF1, ENSG00000288820, DHRS1, NOP9, NFATC4, AL136298.1, ENSG00000258897, EAPP, PRORP,
ENSG00000258790, RALGAPA1, SLC25A21-AS1, SEC23A, SEC23A-AS1, ENSG00000258998, FKBP3, DNAAF2, VCPKMT, ENSG00000258537, CDKN3, SOCS4, WDHD1, LOC101927690, HIF1A, ENSG00000258777, LOC124900352, ZBTB25, ZBTB1, AL139022.2, ATP6V1D, MAP3K9, PAPLN, ACYP1, JDP2,
ENSG00000259319, FLVCR2, SPATA7, LINC00642, LINC02317, TTC7B-AS2, SERPINA1, DICER1, ATG2B, GSKIP, WARS1, SNORD114-20, SNORD114-22, SNORD114-23, SNORD114-24, CINP, TECPR2, CKB, SNRPN, ENSG00000214265, SNURF, KLF13, EMC4, TSLIG3B, SRP14,
SRP14-DT, CCDC32, FRMD5, DUOXA1, SLC12A1, MYEF2, CTXN2, ENSG00000273674, CGNL1, ENSG00000278513, MINDY2, MINDY2-DT, ICE2, RORA-AS1, HACD3, DENND4A, SMAD6, SMAD3-AS1, CLN6, GLCE, ENSG00000245750, UACA, ADPGK-AS1, NPTN, SEMA7A,
ENSG00000278991, ENSG00000259562, CHRNB4, MORF4L1, ENSG00000279235, MFGE8, NR2F2-AS1, TM2D3, ENSG00000289028, MRPS34, EME2, ECI1, MIR3178, PRSS27, SRRM2, SRRM2-AS1, SNORA3C, FLYWCH1, IL32, ZNF200, LOC105371062, NUDT16L1, ALG1, NAGPA, ENSG00000140650,
TMEM186, CARHSP1, PARN, ACSM5, AC005632.3, PALB2, DCTN5, TNRC6A, AC133552.5, NSMCE1, NSMCE1-DT, NUPR1, KIF22, ENSG00000238045, YPEL3, YPEL3-DT, GDPD3, ZNF48, DCTPP1, ENSG00000280211, HSD3B7, AC093520.1, SHCBP1, CHD9, CFAP69P1,
CFAP263, ENSG00000245768, BEAN1-AS1, CIAO2B, ZDHHC1, ATP6V0D1, ATP6V0D1-DT, TSNAXIP1, RANBP10, DPEP2, AC099314.1, SNTB2, CMTR2, LOC102723786, ENSG00000261348, TAT-AS1, ENSG00000279591, ZNRF1, AC099508.1, ADAT1, AC099524.1, ENSG00000289733, SLC38A8, GSE1-AS1, LOC128462377,
TCF25, DRC4, SERPINF1, PITPNM3, SPICP3, GABARAP, ENSG00000279641, TMEM256, ENSG00000262481, VAMP2, ENSG00000263620, PMP22, AC005703.2, ENSG00000251537, AC005324.5, AC104024.4, AC055811.3, FLCN, ENSG00000264187, RAI1, ATPAF2, ALKBH5, MFAP4, LOC124903956, TMEM97,
RPL23A, PHF12, AC127024.2, AC127024.3, ENSG00000278977, ZNF207, MIR632, MYO1D, MRM1, FBXL20, AC005288.1, ERBB2, PGAP3, MIEN1, CCR7, KRTAP2-3, AC019349.1, JUP, STAT3, EZH1, ENSG00000267002, ENSG00000267340, ENSG00000279602, LINC00910, ARL4D,
MPP3, RUNDC3A, ENSG00000233483, ENSG00000280233, ENSG00000279069, RAD51C, TEX14, IGBP1C, GDPD1, TANC2, TACO1, APOH, ENSG00000289587, HELZ, RAB37, MYO15B, MRPL38, FBF1, AANAT, UBE2O, PRCD, LOC400622, LOC124900399, CEP295NL, AC100788.1,
GAA, LOC124904076, MCRIP1, ARHGDIA, ANAPC11, ALYREF, CSNK1D, ENSG00000287737, FN3KRP, ENSG00000263063, AP001178.3, ANKRD12, VAPA, ENSG00000280302, ENSG00000289550, AP005131.2, RNU6-316P, ZSCAN30, MIR3929, ELP2, SLC39A6, ENSG00000288917, RNU6-1131P, CXXC1, LINC01929,
AC105105.1, ENSG00000252284, ZCCHC2, RTTN, LOC105372180, ZNF236, ZNF236-DT, CTDP1, CTDP1-DT, AC068473.5, KISS1R, ABCA7, ENSG00000279753, DAZAP1, ZNF77, DOHH, PIP5K1C, ZFR2, YJU2, ENSG00000280247, MYDGF, FEM1A, AC005523.1, DUS3L, RFX2,
PEX11G, HNRNPM, ENSG00000279827, S1PR2, ECSIT, ZNF627, ENSG00000269693, FARSA, ZSWIM4, PRKACA, AKAP8, AC005785.1, ENSG00000289330, SLC35E1, LOC105372295, ARRDC2, PDE4C, PGPEP1, ZNF43, ZNF276-AS1, AC005307.1, C19orf12, ENSG00000289030, CEBPG, LSM14A,
DMKN, COX6B1, U2AF1L4, ENSG00000188223, PSENEN, ENSG00000267120, HSPB6, PROSER3, NFKBID, ENSG00000267786, ZNF383, ZNF875, ZNF540, ZNF571, SPINT2, CATSPERG, HNRNPL, FBXO27, ZFP36, PLEKHG2, PRX, SPTBN4, B9D2, RABAC1, ZNF526,
ERF, ENSG00000268643, PRR19, PLAUR, NECTIN2, IRF2BP1, IGFL4, LOC124904731, RPL18, MYH14, KLK8, ZNF613, PPP2R1A, RPL28, UBE2S, AC008735.2, ZNF552, LOC124904784, ZNF837, UBE2M, ENSG00000267858, ENSG00000233684, YWHAQ, ENSG00000230952, E2F6,
NBAS, SMC6, GEN1, LINC01376, MIR4757, WDR35, WDR35-DT, AC012065.1, HS1BP3, PPP1CB, SPAST, BIRC6, QPCT, ENSG00000227028, C1GALT1C1L, PPM1B, KCNK12, ERLEC1, ENSG00000115239, PRORSD1P, FANCL, AC007250.1, USP34, USP34-DT, TMEM17,
UGP2, SERTAD2, AC007403.1, LINC01812, C1D, AC017083.1, GMCL1, SPR, TET3, AC073263.2, RTKN, MOGS, AC005041.5, PCGF1, AC062037.3, ENSG00000203363, KANSL3, MITD1, MRPL30, RPL31, AC016738.1, IL1R2, MRPS9-AS1, TSLIG2, ENSG00000272994,
ENSG00000235522, CCDC138, ENSG00000278962, CHCHD5, TMEM37, PTPN4, EPB41L5, WDR33, SMPD4, MZT2B, QTMAN, AC104777.2, NMI, ARL5A, LOC124900531, SSB, METAP1D, ENSG00000225205, AC016737.2, LNPK, HNRNPA3, AC079305.3, MIR4444-1, DUSP19, NUP35,
NABP1, ENSG00000288900, ENSG00000233766, MOB4, BZW1-AS1, NIF3L1, PPIL3, TMEM237, AC007279.2, CARF, WDR12, RNU6-474P, AC083900.1, PIKFYVE, AC093865.1, DIRC3, CNPPD1, RETREG2, ACSL3, ENSG00000278083, MIR4439, AC017104.1, LINC00471, PTMA, NPPC,
EIF4E2, TIGD1, MIR5001, RNU1-31P, NDUFA10, MTERF4, ENSG00000289253, AL034548.1, NSFL1C, UBOX5, FASTKD5, TMX4, ENSG00000229766, SNAP25-AS1, RRBP1, LOC105372564, ABHD12, GINS1, NANP, ZNF337-AS1, MAPRE1, ACSS2, MYH7B, ENSG00000235214, LOC124904972,
PHF20, TGIF2, TTI1, RPRD1B, RALGAPB, TOP1, IFT52, Z98752.4, MYBL2, HNF4A, HNF4A-AS1, SDC4, DNTTIP1, WFDC3, TNNC2, CTSA, NEURL2, AL162458.1, ZNF335, AL354813.1, ZFAS1, PELATON, PARD6B, ENSG00000228663, DPM1
